metal resistance: increased (gadolinium(3+)) (part 2 of 2)
Saccharomyces cerevisiae S288C, Saccharomyces Genome Database phenotype annotations

Parent terms: is a metal resistance: increased

Genes whose perturbation gives this phenotype, continued:
- PEF1: null, systematic mutation set, gadolinium (III) chloride hexahydrate (3.9mM), medium resistance; confirmed by serial dilution spot assays on 4.0 mM Gd PMID:37630673
- PEX15: null, systematic mutation set, gadolinium (III) chloride hexahydrate (3.9mM), low resistance; confirmed by serial dilution spot assays on 4.0 mM Gd PMID:37630673
- PHM8: null, systematic mutation set, gadolinium (III) chloride hexahydrate (3.9mM), low resistance; confirmed by serial dilution spot assays on 4.0 mM Gd PMID:37630673
- PHO23: null, systematic mutation set, gadolinium (III) chloride hexahydrate (3.9mM), low resistance; confirmed by serial dilution spot assays on 4.0 mM Gd PMID:37630673
- PHO80 (Pho80p): null, systematic mutation set, gadolinium (III) chloride hexahydrate (3.9mM), low resistance; confirmed by serial dilution spot assays on 4.0 mM Gd PMID:37630673
- PMP1: null, systematic mutation set, gadolinium (III) chloride hexahydrate (3.9mM), low resistance; confirmed by serial dilution spot assays on 4.0 mM Gd PMID:37630673
- PMR1: null, systematic mutation set, gadolinium (III) chloride hexahydrate (3.9mM), medium resistance; confirmed by serial dilution spot assays on 4.0 mM Gd PMID:37630673
- PPM1: null, systematic mutation set, gadolinium (III) chloride hexahydrate (3.9mM), medium resistance; confirmed by serial dilution spot assays on 4.0 mM Gd PMID:37630673
- PRO1: null, systematic mutation set, gadolinium (III) chloride hexahydrate (3.9mM), medium resistance; confirmed by serial dilution spot assays on 4.0 mM Gd PMID:37630673
- PSP2: null, systematic mutation set, gadolinium (III) chloride hexahydrate (3.9mM), low resistance; confirmed by serial dilution spot assays on 4.0 mM Gd PMID:37630673
- PTK2: null, systematic mutation set, gadolinium (III) chloride hexahydrate (3.9mM), low resistance; confirmed by serial dilution spot assays on 4.0 mM Gd PMID:37630673
- RAD2: null, systematic mutation set, gadolinium (III) chloride hexahydrate (3.9mM), low resistance; confirmed by serial dilution spot assays on 4.0 mM Gd PMID:37630673
- RAS1: null, systematic mutation set, gadolinium (III) chloride hexahydrate (3.9mM), low resistance; confirmed by serial dilution spot assays on 4.0 mM Gd PMID:37630673
- RIB4: null, systematic mutation set, gadolinium (III) chloride hexahydrate (3.9mM), high resistance; confirmed by serial dilution spot assays on 4.0 mM Gd PMID:37630673
- RIM21: null, systematic mutation set, gadolinium (III) chloride hexahydrate (3.9mM), high resistance; confirmed by serial dilution spot assays on 4.0 mM Gd PMID:37630673
- RNR1 (ribonucleotide-diphosphate reductase subunit RNR1): null, systematic mutation set, gadolinium (III) chloride hexahydrate (3.9mM), medium resistance; confirmed by serial dilution spot assays on 4.0 mM Gd PMID:37630673
- ROM2: null, systematic mutation set, gadolinium (III) chloride hexahydrate (3.9mM), low resistance; confirmed by serial dilution spot assays on 4.0 mM Gd PMID:37630673
- RPL40A: null, systematic mutation set, gadolinium (III) chloride hexahydrate (3.9mM), medium resistance; confirmed by serial dilution spot assays on 4.0 mM Gd PMID:37630673
- RPL8B: null, systematic mutation set, gadolinium (III) chloride hexahydrate (3.9mM), medium resistance; confirmed by serial dilution spot assays on 4.0 mM Gd PMID:37630673
- RPS21B: null, systematic mutation set, gadolinium (III) chloride hexahydrate (3.9mM), low resistance; confirmed by serial dilution spot assays on 4.0 mM Gd PMID:37630673
- RRD1: null, systematic mutation set, gadolinium (III) chloride hexahydrate (3.9mM), low resistance; confirmed by serial dilution spot assays on 4.0 mM Gd PMID:37630673
- RRN10: null, systematic mutation set, gadolinium (III) chloride hexahydrate (3.9mM), medium resistance; confirmed by serial dilution spot assays on 4.0 mM Gd PMID:37630673
- RRT12: null, systematic mutation set, gadolinium (III) chloride hexahydrate (3.9mM), medium resistance; confirmed by serial dilution spot assays on 4.0 mM Gd PMID:37630673
- RTK1: null, systematic mutation set, gadolinium (III) chloride hexahydrate (3.9mM), low resistance; confirmed by serial dilution spot assays on 4.0 mM Gd PMID:37630673
- SAC6: null, systematic mutation set, gadolinium (III) chloride hexahydrate (3.9mM), medium resistance; confirmed by serial dilution spot assays on 4.0 mM Gd PMID:37630673
- SAM37 (SAM complex subunit SAM37): null, systematic mutation set, gadolinium (III) chloride hexahydrate (3.9mM), low resistance; confirmed by serial dilution spot assays on 4.0 mM Gd PMID:37630673
- SHE4: null, systematic mutation set, gadolinium (III) chloride hexahydrate (3.9mM), medium resistance; confirmed by serial dilution spot assays on 4.0 mM Gd PMID:37630673
- SIN3: null, systematic mutation set, gadolinium (III) chloride hexahydrate (3.9mM), medium resistance; confirmed by serial dilution spot assays on 4.0 mM Gd PMID:37630673
- SIR2: null, systematic mutation set, gadolinium (III) chloride hexahydrate (3.9mM), low resistance; confirmed by serial dilution spot assays on 4.0 mM Gd PMID:37630673
- SIW14: null, systematic mutation set, gadolinium (III) chloride hexahydrate (3.9mM), medium resistance; confirmed by serial dilution spot assays on 4.0 mM Gd PMID:37630673
- SKA1: null, systematic mutation set, gadolinium (III) chloride hexahydrate (3.9mM), medium resistance; confirmed by serial dilution spot assays on 4.0 mM Gd PMID:37630673
- SKY1 (serine/threonine protein kinase SKY1): null, systematic mutation set, gadolinium (III) chloride hexahydrate (3.9mM), medium resistance; confirmed by serial dilution spot assays on 4.0 mM Gd PMID:37630673
- SLA1: null, systematic mutation set, gadolinium (III) chloride hexahydrate (3.9mM), medium resistance; confirmed by serial dilution spot assays on 4.0 mM Gd PMID:37630673
- SLG1: null, systematic mutation set, gadolinium (III) chloride hexahydrate (3.9mM), high resistance; confirmed by serial dilution spot assays on 4.0 mM Gd PMID:37630673
- SMI1: null, systematic mutation set, gadolinium (III) chloride hexahydrate (3.9mM), low resistance; confirmed by serial dilution spot assays on 4.0 mM Gd PMID:37630673
- SNF8: null, systematic mutation set, gadolinium (III) chloride hexahydrate (3.9mM), medium resistance; confirmed by serial dilution spot assays on 4.0 mM Gd PMID:37630673
- SNT309: null, systematic mutation set, gadolinium (III) chloride hexahydrate (3.9mM), low resistance; confirmed by serial dilution spot assays on 4.0 mM Gd PMID:37630673
- SOD2: null, systematic mutation set, gadolinium (III) chloride hexahydrate (3.9mM), low resistance; confirmed by serial dilution spot assays on 4.0 mM Gd PMID:37630673
- SPO16: null, systematic mutation set, gadolinium (III) chloride hexahydrate (3.9mM), medium resistance; confirmed by serial dilution spot assays on 4.0 mM Gd PMID:37630673
- SPP1: null, systematic mutation set, gadolinium (III) chloride hexahydrate (3.9mM), high resistance; confirmed by serial dilution spot assays on 4.0 mM Gd PMID:37630673
- SPT20 (Spt20p): null, systematic mutation set, gadolinium (III) chloride hexahydrate (3.9mM), low resistance; confirmed by serial dilution spot assays on 4.0 mM Gd PMID:37630673
- SPT4: null, systematic mutation set, gadolinium (III) chloride hexahydrate (3.9mM), low resistance; confirmed by serial dilution spot assays on 4.0 mM Gd PMID:37630673
- SRB8: null, systematic mutation set, gadolinium (III) chloride hexahydrate (3.9mM), medium resistance; confirmed by serial dilution spot assays on 4.0 mM Gd PMID:37630673
- SRN2: null, systematic mutation set, gadolinium (III) chloride hexahydrate (3.9mM), medium resistance; confirmed by serial dilution spot assays on 4.0 mM Gd PMID:37630673
- SSK1: null, systematic mutation set, gadolinium (III) chloride hexahydrate (3.9mM), low resistance; confirmed by serial dilution spot assays on 4.0 mM Gd PMID:37630673
- SSK2: null, systematic mutation set, gadolinium (III) chloride hexahydrate (3.9mM), medium resistance; confirmed by serial dilution spot assays on 4.0 mM Gd PMID:37630673
- SSN8 (cyclin-dependent protein serine/threonine kinase regulator SSN8): null, systematic mutation set, gadolinium (III) chloride hexahydrate (3.9mM), medium resistance; confirmed by serial dilution spot assays on 4.0 mM Gd PMID:37630673
- STE5: null, systematic mutation set, gadolinium (III) chloride hexahydrate (3.9mM), medium resistance; confirmed by serial dilution spot assays on 4.0 mM Gd PMID:37630673
- STP1: null, systematic mutation set, gadolinium (III) chloride hexahydrate (3.9mM), medium resistance; confirmed by serial dilution spot assays on 4.0 mM Gd PMID:37630673
- STP22: null, systematic mutation set, gadolinium (III) chloride hexahydrate (3.9mM), medium resistance; confirmed by serial dilution spot assays on 4.0 mM Gd PMID:37630673
- SUR2: null, systematic mutation set, gadolinium (III) chloride hexahydrate (3.9mM), medium resistance; confirmed by serial dilution spot assays on 4.0 mM Gd PMID:37630673
- SVF1 (Svf1p): null, systematic mutation set, gadolinium (III) chloride hexahydrate (3.9mM), medium resistance; confirmed by serial dilution spot assays on 4.0 mM Gd PMID:37630673
- TCA17: null, systematic mutation set, gadolinium (III) chloride hexahydrate (3.9mM), low resistance; confirmed by serial dilution spot assays on 4.0 mM Gd PMID:37630673
- TCB1: null, systematic mutation set, gadolinium (III) chloride hexahydrate (3.9mM), medium resistance; confirmed by serial dilution spot assays on 4.0 mM Gd PMID:37630673
- TCB3: null, systematic mutation set, gadolinium (III) chloride hexahydrate (3.9mM), high resistance; confirmed by serial dilution spot assays on 4.0 mM Gd PMID:37630673
- TCO89: null, systematic mutation set, gadolinium (III) chloride hexahydrate (3.9mM), medium resistance; confirmed by serial dilution spot assays on 4.0 mM Gd PMID:37630673
- TDH3: null, systematic mutation set, gadolinium (III) chloride hexahydrate (3.9mM), low resistance; confirmed by serial dilution spot assays on 4.0 mM Gd PMID:37630673
- THO2: null, systematic mutation set, gadolinium (III) chloride hexahydrate (3.9mM), low resistance; confirmed by serial dilution spot assays on 4.0 mM Gd PMID:37630673
- TMS1: null, systematic mutation set, gadolinium (III) chloride hexahydrate (3.9mM), medium resistance; confirmed by serial dilution spot assays on 4.0 mM Gd PMID:37630673
- TPC1: null, systematic mutation set, gadolinium (III) chloride hexahydrate (3.9mM), low resistance; confirmed by serial dilution spot assays on 4.0 mM Gd PMID:37630673
- TPD3: null, systematic mutation set, gadolinium (III) chloride hexahydrate (3.9mM), low resistance; confirmed by serial dilution spot assays on 4.0 mM Gd PMID:37630673
- TPS1 (alpha,alpha-trehalose-phosphate synthase (UDP-forming) TPS1): null, systematic mutation set, gadolinium (III) chloride hexahydrate (3.9mM), low resistance; confirmed by serial dilution spot assays on 4.0 mM Gd PMID:37630673
- TRK2: null, systematic mutation set, gadolinium (III) chloride hexahydrate (3.9mM), low resistance; confirmed by serial dilution spot assays on 4.0 mM Gd PMID:37630673
- TRP2: null, systematic mutation set, gadolinium (III) chloride hexahydrate (3.9mM), medium resistance; confirmed by serial dilution spot assays on 4.0 mM Gd PMID:37630673
- TSC3: null, systematic mutation set, gadolinium (III) chloride hexahydrate (3.9mM), low resistance; confirmed by serial dilution spot assays on 4.0 mM Gd PMID:37630673
- TUM1: null, systematic mutation set, gadolinium (III) chloride hexahydrate (3.9mM), medium resistance; confirmed by serial dilution spot assays on 4.0 mM Gd PMID:37630673
- TUS1: null, systematic mutation set, gadolinium (III) chloride hexahydrate (3.9mM), medium resistance; confirmed by serial dilution spot assays on 4.0 mM Gd PMID:37630673
- UBP2: null, systematic mutation set, gadolinium (III) chloride hexahydrate (3.9mM), low resistance; confirmed by serial dilution spot assays on 4.0 mM Gd PMID:37630673
- UBP6: null, systematic mutation set, gadolinium (III) chloride hexahydrate (3.9mM), high resistance; confirmed by serial dilution spot assays on 4.0 mM Gd PMID:37630673
- UCC1: null, systematic mutation set, gadolinium (III) chloride hexahydrate (3.9mM), medium resistance; confirmed by serial dilution spot assays on 4.0 mM Gd PMID:37630673
- UPF3: null, systematic mutation set, gadolinium (III) chloride hexahydrate (3.9mM), medium resistance; confirmed by serial dilution spot assays on 4.0 mM Gd PMID:37630673
- URE2: null, systematic mutation set, gadolinium (III) chloride hexahydrate (3.9mM), medium resistance; confirmed by serial dilution spot assays on 4.0 mM Gd PMID:37630673
- VID24: null, systematic mutation set, gadolinium (III) chloride hexahydrate (3.9mM), medium resistance; confirmed by serial dilution spot assays on 4.0 mM Gd PMID:37630673
- VPS20: null, systematic mutation set, gadolinium (III) chloride hexahydrate (3.9mM), medium resistance; confirmed by serial dilution spot assays on 4.0 mM Gd PMID:37630673
- VPS24: null, systematic mutation set, gadolinium (III) chloride hexahydrate (3.9mM), low resistance; confirmed by serial dilution spot assays on 4.0 mM Gd PMID:37630673
- VPS25: null, systematic mutation set, gadolinium (III) chloride hexahydrate (3.9mM), medium resistance; confirmed by serial dilution spot assays on 4.0 mM Gd PMID:37630673
- VPS27: null, classical genetics, gadolinium (III) chloride hexahydrate (4.0mM), increased resistance to toxic concentrations of Gd for mutants involved in vesicular trafficking; re PMID:37630673; null, systematic mutation set, gadolinium (III) chloride hexahydrate (3.9mM), medium resistance; confirmed by serial dilution spot assays on 4.0 mM Gd PMID:37630673
- VPS28: null, systematic mutation set, gadolinium (III) chloride hexahydrate (3.9mM), medium resistance; confirmed by serial dilution spot assays on 4.0 mM Gd PMID:37630673
- VPS36: null, classical genetics, gadolinium (III) chloride hexahydrate (4.0mM), increased resistance to toxic concentrations of Gd for mutants involved in vesicular trafficking; re PMID:37630673; null, systematic mutation set, gadolinium (III) chloride hexahydrate (3.9mM), low resistance; confirmed by serial dilution spot assays on 4.0 mM Gd PMID:37630673
- VPS4: null, classical genetics, gadolinium (III) chloride hexahydrate (4.0mM), increased resistance to toxic concentrations of Gd for mutants involved in vesicular trafficking; re PMID:37630673; null, systematic mutation set, gadolinium (III) chloride hexahydrate (3.9mM), medium resistance; confirmed by serial dilution spot assays on 4.0 mM Gd PMID:37630673
- VRP1: null, classical genetics, gadolinium (III) chloride hexahydrate (4.0mM), increased resistance to toxic concentrations of Gd for mutants in the endocytosis pathway; resistant PMID:37630673; null, systematic mutation set, gadolinium (III) chloride hexahydrate (3.9mM), high resistance; confirmed by serial dilution spot assays on 4.0 mM Gd PMID:37630673
- YBR032W: null, systematic mutation set, gadolinium (III) chloride hexahydrate (3.9mM), low resistance; confirmed by serial dilution spot assays on 4.0 mM Gd PMID:37630673
- YBR085C-A: null, systematic mutation set, gadolinium (III) chloride hexahydrate (3.9mM), medium resistance; confirmed by serial dilution spot assays on 4.0 mM Gd PMID:37630673
- YBR277C: null, systematic mutation set, gadolinium (III) chloride hexahydrate (3.9mM), low resistance; confirmed by serial dilution spot assays on 4.0 mM Gd PMID:37630673
- YBR284W: null, systematic mutation set, gadolinium (III) chloride hexahydrate (3.9mM), medium resistance; confirmed by serial dilution spot assays on 4.0 mM Gd PMID:37630673
- YCR023C: null, systematic mutation set, gadolinium (III) chloride hexahydrate (3.9mM), medium resistance; confirmed by serial dilution spot assays on 4.0 mM Gd PMID:37630673
- YCR025C: null, systematic mutation set, gadolinium (III) chloride hexahydrate (3.9mM), low resistance; confirmed by serial dilution spot assays on 4.0 mM Gd PMID:37630673
- YCR050C: null, systematic mutation set, gadolinium (III) chloride hexahydrate (3.9mM), medium resistance; confirmed by serial dilution spot assays on 4.0 mM Gd PMID:37630673
- YCR087C-A: null, systematic mutation set, gadolinium (III) chloride hexahydrate (3.9mM), low resistance; confirmed by serial dilution spot assays on 4.0 mM Gd PMID:37630673
- YCR087W: null, systematic mutation set, gadolinium (III) chloride hexahydrate (3.9mM), low resistance; confirmed by serial dilution spot assays on 4.0 mM Gd PMID:37630673
- YDR094W: null, systematic mutation set, gadolinium (III) chloride hexahydrate (3.9mM), medium resistance; confirmed by serial dilution spot assays on 4.0 mM Gd PMID:37630673
- YDR431W: null, systematic mutation set, gadolinium (III) chloride hexahydrate (3.9mM), low resistance; confirmed by serial dilution spot assays on 4.0 mM Gd PMID:37630673
- YDR442W: null, systematic mutation set, gadolinium (III) chloride hexahydrate (3.9mM), medium resistance; confirmed by serial dilution spot assays on 4.0 mM Gd PMID:37630673
- YEL045C: null, systematic mutation set, gadolinium (III) chloride hexahydrate (3.9mM), medium resistance; confirmed by serial dilution spot assays on 4.0 mM Gd PMID:37630673
- YFR035C: null, systematic mutation set, gadolinium (III) chloride hexahydrate (3.9mM), low resistance; confirmed by serial dilution spot assays on 4.0 mM Gd PMID:37630673
- YGL007C-A (uncharacterized protein): null, systematic mutation set, gadolinium (III) chloride hexahydrate (3.9mM), medium resistance; confirmed by serial dilution spot assays on 4.0 mM Gd PMID:37630673
- YGL149W: null, systematic mutation set, gadolinium (III) chloride hexahydrate (3.9mM), low resistance; confirmed by serial dilution spot assays on 4.0 mM Gd PMID:37630673
- YGR025W: null, systematic mutation set, gadolinium (III) chloride hexahydrate (3.9mM), high resistance; confirmed by serial dilution spot assays on 4.0 mM Gd PMID:37630673
- YGR026W: null, systematic mutation set, gadolinium (III) chloride hexahydrate (3.9mM), high resistance; confirmed by serial dilution spot assays on 4.0 mM Gd PMID:37630673
- YGR064W: null, systematic mutation set, gadolinium (III) chloride hexahydrate (3.9mM), medium resistance; confirmed by serial dilution spot assays on 4.0 mM Gd PMID:37630673
- YGR228W: null, systematic mutation set, gadolinium (III) chloride hexahydrate (3.9mM), medium resistance; confirmed by serial dilution spot assays on 4.0 mM Gd PMID:37630673
- YJL064W: null, systematic mutation set, gadolinium (III) chloride hexahydrate (3.9mM), medium resistance; confirmed by serial dilution spot assays on 4.0 mM Gd PMID:37630673
- YJL120W: null, systematic mutation set, gadolinium (III) chloride hexahydrate (3.9mM), medium resistance; confirmed by serial dilution spot assays on 4.0 mM Gd PMID:37630673
- YKL053W: null, systematic mutation set, gadolinium (III) chloride hexahydrate (3.9mM), medium resistance; confirmed by serial dilution spot assays on 4.0 mM Gd PMID:37630673
- YKL096C-B: null, systematic mutation set, gadolinium (III) chloride hexahydrate (3.9mM), medium resistance; confirmed by serial dilution spot assays on 4.0 mM Gd PMID:37630673
- YLR217W: null, systematic mutation set, gadolinium (III) chloride hexahydrate (3.9mM), medium resistance; confirmed by serial dilution spot assays on 4.0 mM Gd PMID:37630673
- YML012C-A: null, systematic mutation set, gadolinium (III) chloride hexahydrate (3.9mM), medium resistance; confirmed by serial dilution spot assays on 4.0 mM Gd PMID:37630673
- YNL198C: null, systematic mutation set, gadolinium (III) chloride hexahydrate (3.9mM), medium resistance; confirmed by serial dilution spot assays on 4.0 mM Gd PMID:37630673
- YNL235C: null, systematic mutation set, gadolinium (III) chloride hexahydrate (3.9mM), low resistance; confirmed by serial dilution spot assays on 4.0 mM Gd PMID:37630673
- YNL296W: null, systematic mutation set, gadolinium (III) chloride hexahydrate (3.9mM), high resistance; confirmed by serial dilution spot assays on 4.0 mM Gd PMID:37630673
- YNR005C: null, systematic mutation set, gadolinium (III) chloride hexahydrate (3.9mM), low resistance; confirmed by serial dilution spot assays on 4.0 mM Gd PMID:37630673
- YOL107W: null, systematic mutation set, gadolinium (III) chloride hexahydrate (3.9mM), medium resistance; confirmed by serial dilution spot assays on 4.0 mM Gd PMID:37630673
- YOR199W: null, systematic mutation set, gadolinium (III) chloride hexahydrate (3.9mM), medium resistance; confirmed by serial dilution spot assays on 4.0 mM Gd PMID:37630673
- YPL136W: null, systematic mutation set, gadolinium (III) chloride hexahydrate (3.9mM), high resistance; confirmed by serial dilution spot assays on 4.0 mM Gd PMID:37630673
- YPR126C: null, systematic mutation set, gadolinium (III) chloride hexahydrate (3.9mM), low resistance; confirmed by serial dilution spot assays on 4.0 mM Gd PMID:37630673
